# Diethylenetriamine

Organism: Homo sapiens
Source: Probes & Drugs

Targets (12):
- CA12 (carbonic anhydrase 12): biochemical pActivity 4.94
- CA13 (carbonic anhydrase 13): biochemical pActivity 4.94
- CA14 (carbonic anhydrase 14): biochemical pActivity 5.0
- CA5B (carbonic anhydrase 5B): biochemical pActivity 4.96
- CA6 (carbonic anhydrase 6): biochemical pActivity 4.94
- CA7 (carbonic anhydrase 7): biochemical pActivity 4.92
- CA9 (carbonic anhydrase 9): biochemical pActivity 4.97
- FBXO3 (F-box protein 3): biochemical pActivity 4.75
- FFP: biochemical pActivity 5.5
- KMT2A (lysine methyltransferase 2A): biochemical pActivity 4.47
- MEN1 (menin 1): biochemical pActivity 4.47
- RECQL (RecQ like helicase): biochemical pActivity 5.25
